Phenotype: hypolactation
Species: Mus musculus
Database: Mouse Genome Informatics, Mammalian Phenotype annotations of single-gene genotypes
Description: partial failure, or reduced ability to produce or secrete milk from the mammary gland
Identifier: MP:0013716
Synonyms: decreased lactation; decreased milk production; decreased milk secretion; hypogalactia; insufficient lactation; low milk supply
Parent terms: is a abnormal lactation

Genes whose perturbation gives this phenotype (17):
- Areg (amphiregulin): Areg<tm1Dle>/Areg<tm1Dle> PMID:10331984
- Csn1s1 (casein alpha s1): Csn1s1<tm1Afk>/Csn1s1<tm1Afk> PMID:21789179
- Erbb3 (erb-b2 receptor tyrosine kinase 3): Erbb3<tm1.1(ERBB3)Mul>/Erbb3<tm1.1(ERBB3)Mul> PMID:22665265
- Gpat4 (glycerol-3-phosphate acyltransferase 4): Gpat4<Gt(DTM030)Byg>/Gpat4<Gt(DTM030)Byg> PMID:16449762
- Mfge8 (milk fat globule EGF and factor V/VIII domain containing): Mfge8<tm1Osa>/Mfge8<tm1Osa> PMID:16275924
- Mir31 (microRNA 31): Mir31<em1Nju>/Mir31<em1Nju> PMID:29051494
- Mirc19: Mirc19<tm1.1Kcho>/Mirc19<tm1.1Kcho> PMID:21057503
- Neurl1a (neuralized E3 ubiquitin protein ligase 1A): Neurl1a<tm1Led>/Neurl1a<tm1Led> PMID:11585928
- Oas2 (2'-5' oligoadenylate synthetase 2): Oas2<M1Apb>/Oas2<+> PMID:29117179
- Plgrkt (plasminogen receptor, C-terminal lysine transmembrane protein): Plgrkt<tm1Lmls>/Plgrkt<tm1Lmls> PMID:27714956
- Pxmp2 (peroxisomal membrane protein 2): Pxmp2<tm1Jkh>/Pxmp2<tm1Jkh> PMID:19352492
- Sirt1 (sirtuin 1): Sirt1<tm1.1Ygu>/Sirt1<tm1.1Ygu> PMID:17201918
- Skil (SKI-like proto-oncogene): Skil<tm2Spw>/Skil<tm2Spw> PMID:22833129
- Slc30a2 (solute carrier family 30 (zinc transporter), member 2): Slc30a2<tm1Kgna>/Slc30a2<tm1Kgna> PMID:25851903
- Slc30a4 (solute carrier family 30 (zinc transporter), member 4): Slc30a4<lm>/Slc30a4<lm> PMID:619449
- Stat5b (signal transducer and activator of transcription 5B): Stat5b<tm1Hwd>/Stat5b<tm1Hwd> PMID:9207075
- Xiap (X-linked inhibitor of apoptosis): Xiap<tm1Vdr>/Xiap<tm1Vdr> PMID:15540113
